# PMC7004532-CAS-111-451-s002.xlsx-common down-Unnamed 1

Organism: Homo sapiens
Source: Enrichr library Rummagene signatures
Set type: gene sets mined from supplementary tables of open-access papers
Resource: https://rummagene.com/

Labelled down (33):
- PMF1 (polyamine modulated factor 1)
- RRM2B (ribonucleotide reductase regulatory TP53 inducible subunit M2B)
- KMT5B (lysine methyltransferase 5B)
- ACTB (actin beta)
- GCC2 (GRIP and coiled-coil domain containing 2)
- PANK2 (pantothenate kinase 2)
- CENATAC (centrosomal AT-AC splicing factor)
- TNFRSF10C (TNF receptor superfamily member 10c)
- TNFRSF10A (TNF receptor superfamily member 10a)
- MRPL27 (mitochondrial ribosomal protein L27)
- SCRIB (scribble planar cell polarity protein)
- FOXN3 (forkhead box N3)
- WWC1 (WW and C2 domain containing 1)
- EIF3D (eukaryotic translation initiation factor 3 subunit D)
- MRPL13 (mitochondrial ribosomal protein L13)
- LSM3 (LSM3 homolog, U6 small nuclear RNA and mRNA degradation associated)
- GPX1 (glutathione peroxidase 1)
- CLASRP (CLK4 associating serine/arginine rich protein)
- ANKH (ANKH inorganic pyrophosphate transport regulator)
- TRUB2 (TruB pseudouridine synthase family member 2)
- TNFRSF10D (TNF receptor superfamily member 10d)
- XPO5 (exportin 5)
- UBE2D2 (ubiquitin conjugating enzyme E2 D2)
- EIF2B3 (eukaryotic translation initiation factor 2B subunit gamma)
- TYMS (thymidylate synthetase)
- PTPA (protein phosphatase 2 phosphatase activator)
- PMF1-BGLAP (PMF1-BGLAP readthrough)
- GPHN (gephyrin)
- BTG3 (BTG anti-proliferation factor 3)
- SFT2D1 (SFT2 domain containing 1)
- CPT1A (carnitine palmitoyltransferase 1A)
- AXL (AXL receptor tyrosine kinase)
- TNFRSF10B (TNF receptor superfamily member 10b)

Study: PMC7004532
